# AAGUCAC

Organism: Rattus norvegicus
Source: miEAA, miRBase Seed family mature

microRNAs (1):
rno-miR-224-5p
